Organism: Homo sapiens
Source: TFLink, small- and large-scale evidence

Targets (422):
ABCA7, ABCD3, ABL2, ABT1, ACOT11, ACOT13, ACSF3, ACTR3B, ADAM9, ADAMTSL4, ADAMTSL5, ADAR, ADGRG4, ADISSP, ADNP, ADORA2A, ADPRH, AGO4, AGPAT3, AGTPBP1, ALDH4A1, ALDOA, ALG3, ALOX15, AMOT,
ANGPTL6, ANK3, ANKRD40, ARHGAP44, ARHGEF12, ARHGEF4, ASS1, ASTE1, ATL1, ATP13A1, ATP1B1, ATP5ME, BABAM2, BAIAP2L2, BBX, BCL3, BKGD, BLOC1S6, BRAF, BTF3L4, BUD13, C10orf53, C14orf39, CACNG5, CACYBP,
CAND2, CAPN12, CAPN15, CCDC181, CCDC57, CCDC88A, CCNB2, CCNL1, CD55, CDC14B, CHID1, CHN2, CHSY1, CINP, CKAP5, CKS1B, CLK3, CLOCK, CLPTM1, CLTC, CNBP, CNOT6, CNPPD1, COPS7B, COQ6,
COQ8A, CPE, CPVL, CTBS, CTDSPL, CTLA4, CTNS, CYB561D1, CYB5A, CYB5R4, CYP2J2, CYP2S1, DARS1, DBR1, DCBLD2, DCLK3, DCP1A, DCTN1, DDX17, DDX41, DENND1B, DENND2B, DERL3, DIP2A, DMAP1,
DMXL1, DNAJB1, DNTTIP2, DPH5, DPY19L4, DRC10, DTD1, ECE2, EEF1AKMT4, EEF1AKMT4-ECE2, EEFSEC, EHMT1, EIF3D, ENPP3, EPAS1, EPHA1, EXD2, EXOSC3, FAM120C, FAM133A, FAM161B, FAM241B, FANCI, FAR1, FBXO10,
FBXW8, FERMT1, FGD6, FILIP1L, FIRRM, FMC1, FMNL3, FOXI1, FOXP2, FUOM, GALNT1, GBA1, GDAP2, GJC1, GLT8D2, GOLGA3, GPAM, GRB2, GRK6, GSK3B, GSTM4, GTF3C3, H1-4, H2BC26, HAPLN1,
HCFC2, HEG1, HELZ2, HEY1, HIRA, HK3, HNRNPD, HOXA9, HS3ST5, HSP90AA1, HTATSF1, HTR2C, HTR5A, HUS1B, IDS, IFNA2, IL6ST, INO80C, ITGA2, JAGN1, JKAMP, JMJD1C, KCNAB1, KCTD5, KDM3A,
KXD1, L3HYPDH, LAD1, LCN8, LIN52, LMNA, LNP1, LOC645967, LONP2, LRP3, LRRC15, LYNX1, MAGEF1, MAML1, MAN1A2, MAP4K5, MAPK1, MAPKAPK5, MARVELD2, MCL1, MCRIP2, MED15, MED18, MED23, MELTF,
METTL5, MFNG, MGAT4A, MIGA1, MKRN2, MNT, MORF4L2, MPC2, MRPL39, MRPL40, MTF2, MTRES1, N4BP3, NAAA, NAIF1, NAP1L2, NAP1L3, NAV1, NBN, NDUFC2, NDUFC2-KCTD14, NDUFS7, NDUFV3, NECAB1, NEK11,
NEMP2, NET1, NFASC, NFIA, NKAIN2, NKAIN3, NME9, NMUR1, NOL4, NOX5, NPL, NSFL1C, NSMCE4A, NT5C3B, NT5DC1, NUB1, NUCB2, NUF2, NUMB, OCRL, OGT, OPRD1, OPRM1, PABPC1L, PADI2,
PAFAH1B1, PAFAH2, PAM, PARP3, PARP9, PCDH9, PDCD2L, PDCD6IP, PDE3A, PDE6D, PELP1, PFKFB4, PGBD5, PGK1, PHACTR1, PHF21A, PHTF1, PIDD1, PIGQ, PIP5K1B, PITHD1, PLCD3, PLCXD2, PLS1, PLSCR1,
PM20D2, POGZ, POLR3K, PPP1R12A, PPP1R42, PPP2R2B, PRF1, PRP4K, PRPH, PRSS42P, PRTN3, PSD4, PSTK, PTPRU, PYCR2, QRICH1, RABGGTB, RAD51D, RANBP17, RAPGEF1, RBBP5, RBFOX2, RBKS, RBM26, RETREG2,
RFESD, RFK, RGS12, RGS5, RHOF, RHOT2, RNF38, RP9, RPS21, RRP9, RSPH3, RSPO3, RTBDN, S100A1, S100A13, SAR1B, SBF2, SDE2, SELENOH, SERINC5, SETD2, SF1, SFTPB, SFXN1, SGMS1,
SKIDA1, SLC10A3, SLC25A51, SLC35A1, SLC35A3, SLC35B4, SLC37A3, SLC44A1, SLC4A10, SMARCD2, SMG9, SMIM26, SNRNP25, SNUPN, SOD2, SOS1, SPECC1L, SPOUT1, SRD5A3, SRP9, SRPRB, SRSF11, SSBP4, SSTR3, STARD10,
STK17B, STK32A, STUM, STX16, STX16-NPEPL1, SUFU, SUN1, SUSD5, SYMPK, SYNE1, SYNGR3, TAF1D, TAF4B, TAOK2, TBC1D14, TBC1D7, TBC1D8, TBL3, TCERG1, TDRD7, TEAD1, TEX35, THTPA, TIMM8A, TIPARP,
TLE4, TM2D2, TMBIM6, TMEM101, TMEM31, TMEM41A, TMEM64, TMT1B, TNFSF14, TOP3B, TPCN1, TPD52L1, TTC14, TTC23L, TVP23B, TXNDC12, UBE2D3, UBN2, UBXN4, UHMK1, UHRF2, UPF3B, UQCC6, USF2, USP17L23,
USP30, VCP, VEZT, VPS72, WDR20, WDR3, WDR4, WDR41, WTAP, ZDHHC4, ZFHX2, ZFTA, ZKSCAN2, ZNF24, ZNF280B, ZNF391, ZNF518B, ZNF527, ZNF57, ZNF644, ZNF783, ZSCAN30

Transcription factor: ZNF618 (zinc finger protein 618)
